Organism: Mus musculus
Source: singleCellBase
Tissue: Brain

Markers, PMID 32650816 (1):
Tfap2d

Cell type: Rostral midbrain, Brain
Papers: DISC:a highly scalable and accurate inference of gene expression and structure for single-cell transcriptomes using semi-supervised deep learning
